combined oxidative phosphorylation deficiency
Xenopus laevis, Alliance of Genome Resources disease annotations

A mitochondrial metabolism disease that is characterized by growth retardation, microcephaly, hypertonia, encephalopathy, cardiomyopathy and liver dysfunction.

Identifier: DOID:0060286
Parent terms: is a mitochondrial metabolism disease
Child terms with annotated genes: combined oxidative phosphorylation deficiency 44 (1); combined oxidative phosphorylation deficiency 52 (1); combined oxidative phosphorylation deficiency 53 (1); combined oxidative phosphorylation deficiency 54 (1); combined oxidative phosphorylation deficiency 55 (2); combined oxidative phosphorylation deficiency 57 (1); combined oxidative phosphorylation deficiency 35 (2); combined oxidative phosphorylation deficiency 21 (1); combined oxidative phosphorylation deficiency 38 (1); combined oxidative phosphorylation deficiency 13 (1); combined oxidative phosphorylation deficiency 25 (1); combined oxidative phosphorylation deficiency 16 (1); combined oxidative phosphorylation deficiency 28 (1); combined oxidative phosphorylation deficiency 30 (2); combined oxidative phosphorylation deficiency 9 (2); combined oxidative phosphorylation deficiency 5 (1); combined oxidative phosphorylation deficiency 1 (2); combined oxidative phosphorylation deficiency 39 (1); combined oxidative phosphorylation deficiency 19 (2); combined oxidative phosphorylation deficiency 14 (1); combined oxidative phosphorylation deficiency 20 (1); combined oxidative phosphorylation deficiency 11 (1); combined oxidative phosphorylation deficiency 36 (2); combined oxidative phosphorylation deficiency 2 (1); combined oxidative phosphorylation deficiency 18 (1); combined oxidative phosphorylation deficiency 24 (2); combined oxidative phosphorylation deficiency 3 (2); combined oxidative phosphorylation deficiency 31 (2); combined oxidative phosphorylation deficiency 27 (1); combined oxidative phosphorylation deficiency 26 (1); combined oxidative phosphorylation deficiency 15 (1); combined oxidative phosphorylation deficiency 32 (1); combined oxidative phosphorylation deficiency 12 (2); combined oxidative phosphorylation deficiency 33 (2); combined oxidative phosphorylation deficiency 17 (2); combined oxidative phosphorylation deficiency 34 (2); combined oxidative phosphorylation deficiency 22 (2); combined oxidative phosphorylation deficiency 37 (1); combined oxidative phosphorylation deficiency 23 (1); combined oxidative phosphorylation deficiency 29 (2); combined oxidative phosphorylation deficiency 6 (1); combined oxidative phosphorylation deficiency 49 (2); combined oxidative phosphorylation deficiency 50 (2); combined oxidative phosphorylation deficiency 48 (1); combined oxidative phosphorylation deficiency 45 (1); combined oxidative phosphorylation deficiency 47 (1); combined oxidative phosphorylation deficiency 46 (2); combined oxidative phosphorylation deficiency 40 (1); combined oxidative phosphorylation deficiency 42 (1); combined oxidative phosphorylation deficiency 41 (1); combined oxidative phosphorylation deficiency 51 (1)
Evidence codes: IEA electronic annotation

Associated genes (3):
- mrpl49.L (mitochondrial ribosomal protein L49 L homeolog): implicated via orthology, IEA based on MRPL49 (Hsa)
- mrpl39.L (mitochondrial ribosomal protein L39 L homeolog): implicated via orthology, IEA based on MRPL39 (Hsa)
- tefm.L (transcription elongation factor, mitochondrial L homeolog): implicated via orthology, IEA based on TEFM (Hsa)

Further genes annotated to more specific terms (70):
- mipep.S (mitochondrial intermediate peptidase S homeolog)
- elac2.L (elaC ribonuclease Z 2 L homeolog)
- mrps2.L (mitochondrial ribosomal protein S2 L homeolog)
- micos13.L (chromosome 19 open reading frame 70 L homeolog)
- gfm1.S (G elongation factor, mitochondrial 1 S homeolog)
- trmt10c.S (tRNA methyltransferase 10C, mitochondrial RNase P subunit S homeolog)
- mipep.L (mitochondrial intermediate peptidase L homeolog)
- fars2.L (phenylalanyl-tRNA synthetase 2, mitochondrial L homeolog)
- txn2.L (thioredoxin 2 L homeolog)
- c9h2orf69.S (chromosome 9 C2orf69 homolog S homeolog)
- vars2.L (valyl-tRNA synthetase 2, mitochondrial L homeolog)
- c1qbp.L (complement component 1, q subcomponent binding protein L homeolog)
- ears2.L (glutamyl-tRNA synthetase 2, mitochondrial L homeolog)
- atp5f1a.L (ATP synthase F1 subunit alpha L homeolog)
- crls1.S (cardiolipin synthase 1 S homeolog)
- nars2.S (asparaginyl-tRNA synthetase 2, mitochondrial S homeolog)
- aifm1.L (apoptosis inducing factor, mitochondria associated 1 L homeolog)
- tsfm.L (Ts translation elongation factor, mitochondrial L homeolog)
- mrps14.S (mitochondrial ribosomal protein S14 S homeolog)
- gtpbp3.S (GTP binding protein 3, mitochondrial S homeolog)
- gfm1.L (G elongation factor, mitochondrial 1 L homeolog)
- polrmt.S (polymerase (RNA) mitochondrial (DNA directed) S homeolog)
- mrps25.L (mitochondrial ribosomal protein S25 L homeolog)
- polrmt.L (polymerase (RNA) mitochondrial (DNA directed) L homeolog)
- gatb.L (glutamyl-tRNA(Gln) amidotransferase, subunit B L homeolog)
- mrps23.S (mitochondrial ribosomal protein S23 S homeolog)
- gatc.L (glutamyl-tRNA(Gln) amidotransferase, subunit C L homeolog)
- mrpl3.S (mitochondrial ribosomal protein L3 S homeolog)
- trmt10c.L (tRNA methyltransferase 10C, mitochondrial RNase P subunit L homeolog)
- qrsl1.L (QRSL1, glutaminyl-tRNA amidotransferase subunit A L homeolog)
- mrps28.L (mitochondrial ribosomal protein S28 L homeolog)
- mrps34.S (mitochondrial ribosomal protein S34 S homeolog)
- mief2.S (mitochondrial elongation factor 2 S homeolog)
- mrps16.L (mitochondrial ribosomal protein S16 L homeolog)
- c1qbp.S (complement component 1, q subcomponent binding protein S homeolog)
- mrpl3.L (mitochondrial ribosomal protein L3 L homeolog)
- sfxn4.L (sideroflexin 4 L homeolog)
- rmnd1.L (required for meiotic nuclear division 1 homolog L homeolog)
- nfs1.L (NFS1 cysteine desulfurase L homeolog)
- tars2.L (threonyl-tRNA synthetase 2, mitochondrial L homeolog)
- prorp.L (protein only RNase P catalytic subunit L homeolog)
- nsun3.L (NOP2/Sun RNA methyltransferase family member 3 L homeolog)
- slc25a26.L (solute carrier family 25 (S-adenosylmethionine carrier), member 26 L homeolog)
- lyrm4.L (LYR motif containing 4 L homeolog)
- mrps22.L (mitochondrial ribosomal protein S22 L homeolog)
- ptcd3.L (pentatricopeptide repeat domain 3 L homeolog)
- elac2.S (elaC ribonuclease Z 2 S homeolog)
- atp5f1a.S (ATP synthase F1 subunit alpha S homeolog)
- mtfmt.L (mitochondrial methionyl-tRNA formyltransferase L homeolog)
- pnpt1.S (polyribonucleotide nucleotidyltransferase 1 S homeolog)
- mief2.L (mitochondrial elongation factor 2 L homeolog)
- nars2.L (asparaginyl-tRNA synthetase 2, mitochondrial L homeolog)
- ears2.S (glutamyl-tRNA synthetase 2, mitochondrial S homeolog)
- mrps2.S (mitochondrial ribosomal protein S2 S homeolog)
- mrps25.S (mitochondrial ribosomal protein S25 S homeolog)
- lyrm4.S (LYR motif containing 4 S homeolog)
- cars2.L (cysteinyl-tRNA synthetase 2, mitochondrial L homeolog)
- mrps7.L (mitochondrial ribosomal protein S7 L homeolog)
- mrpl44.S (mitochondrial ribosomal protein L44 S homeolog)
- fastkd2.L (FAST kinase domains 2 L homeolog)
- mrps7.S (mitochondrial ribosomal protein S7 S homeolog)
- mrps23.L (mitochondrial ribosomal protein S23 L homeolog)
- gfm2.L (G elongation factor, mitochondrial 2 L homeolog)
- trit1.L (tRNA isopentenyltransferase 1 L homeolog)
- trmt5.L (tRNA methyltransferase 5 L homeolog)
- txn2.S (thioredoxin 2 S homeolog)
- mars2.L (methionyl-tRNA synthetase 2, mitochondrial L homeolog)
- tsfm.S (Ts translation elongation factor, mitochondrial S homeolog)
- mrpl12.L (mitochondrial ribosomal protein L12 L homeolog)
- trit1.S (tRNA isopentenyltransferase 1 S homeolog)
